# ZKSCAN3 (zinc finger with KRAB and SCAN domains 3)

Organism: Homo sapiens
Source: ChEA3 tissue library, hematopoietic
Content: genes co-expressed with the factor in samples of this tissue

Co-expressed genes (300):
NFS1, EIF4E, CTB-164L20.1, IFT22, RP11-141C7.5, RP11-106D4.3, ZNF117, TCFL5, KLHL33, PLPP2, NR1I3, WDPCP, SSTR2, MGAT4C, RP11-286N22.8, HAMP, CDKL5, RP11-257K9.8, RBM22P2, DEUP1, CHST12, RP11-307A17.2, GRAMD4P3, MARCHF9, IFIT5,
CA5A, KCNH6, CHST6, ARPIN, DACT3, FAM153B, RP11-35N6.6, CYP4F8, VSTM4, ZC3H11D, SLC44A3-AS1, SYNPO2L, IGHVII-30-43, TSPAN10, CA6, CACNA1A, ANTXRLP1, ITIH5, GTF2IRD1, FBXO27, NOTCH4, CYP2B7P, HES2, RIMS2, ACP7,
ZBTB8B, ZNF793, HMGB1P39, PCDHB1, GGT6, SLC35E3, PLA2G4C, C2orf92, FAIM, PLCH1, TLCD2, AC016712.1, C15orf40, GHR, CNDP1, ZNF556, CPT1C, SAG, NPFFR1, SULT2A1, MOGAT3, RILPL1, GFAP, DENND2A, ZNF713,
SH2D3A, TRIM73, WTIP, FGF5, KCNJ5, PDE4C, AACS, PTPN3, HCAR1, CHRNA5, ZNF382, TCF23, OPRD1, CES4A, ADAM29, MYO15A, ADAMTS4, DRAXIN, A1BG, POLR1G, SCN3B, MPV17L, PCDHA4, CFAP54, C4orf36,
NKAP, AC156455.2, PIGP, DNAJC24, DAPK2, ZSCAN18, HINFP, MOCS3, SCD5, WNT9B, INSYN1, PRAMEF19, SCRG1, TACC2, PCDHA5, ADAMTSL3, MARVELD3, NRDE2, ZNF843, FBXO48, RGR, PKD1L2, AP006285.1, AP006285.2, RP11-10O17.1,
RP11-47I22.4, PCDHA10, PRSS27, C5AR2, ZNF383, CHDH, KCNG1, ECHDC2, PRKN, PKNOX1, KCNJ13, RP11-111M22.2, ZNF483, KCNE4, ELOCP33, PSMG4, GDF5-AS1, FRMPD1, KIR3DX1, ANKIB1, CFAP74, SYTL2, MOBP, CREG2, DNAL1,
FAM216B, SLC52A1, TFAP4, RFTN2, SLC28A2, KCTD19, PIGR, STMND1, SLC47A1, GEMIN6, CCDC169, SLC14A2, ELP2, FGF13, PLXNA3, ZNF70, RP5-1198O20.5, TYRO3, NUDT19P3, GJC2, STPG1, GIPR, ZNF786, FITM2, FAM221A,
LRRC36, GPR157, C7orf25, STOML1, HRG, MORC4, AC073065.3, TSLIG3C, PDLIM3, ZFP14, AP4S1, ABCA8, ATP6V0D2, TRIM16L, GLB1L3, PDP2, ZBTB8A, ETFBKMT, SAMD5, PGA3, ADGRG2, SHISA9, CASP14, KMO, CACNG8,
MDS2, SPIRE2, TMEM145, OTUD7B, PGBD5, TNFRSF9, SLC1A6, TMEM169, GREB1, ACOT11, MCF2L2, FER1L4, USHBP1, AP5M1, NME7, RP11-646I6.3, CYP3A5, GPX2, ANTXRL, CH17-60O17.11, IGHVII-44-2D, RP11-153I24.5, EFCAB6, RP11-333E13.4, OPA3,
PPP5D1P, MRPS17P1, AMN1, CYP2B6, PRR19, CTRC, CHRNB4, RTBDN, TRHDE, COLEC12, ZNF320, TMEM266, ARHGAP28, Z97634.3, ZNF554, PDXDC2P, TIPE3, RP11-382D8.5, GTF2IRD2, ZNF154, UBE2Q2P2, MAPT, PRR27, CFAP221, SVOP,
CDH7, SLC36A2, HSD17B2, LRRC74B, MANSC1, MIA, HELB, VSIG1, HSPB9, PTGR2, SANBR, MYH7B, RPAP2, SIM2, HIF3A, AL645728.1, GPR83, MPLKIP, RP11-506B6.7, SLC29A4, GSDMA, SRGAP3, LRMDA, PCDHB9, TMPRSS4,
RPLP0P2, SYP, SLC4A8, SIGLEC11, DSG3, RP11-536C10.3, EFCAB12, TMEM213, KLHL27, P2RX5-TAX1BP3, CATSPERG, XKR9, RP11-44F14.1, PRKAR2A, LASP1NB, BNIP3P28, GNRHR2, ZNF19, NPAP1, YWHAQP5, MYO10, CHST5, ZNF519, MAS1, IQANK1
